# L-asparagine transmembrane transporter activity

Organism: Sus scrofa
Source: Gene Ontology annotations
Aspect: molecular function
Evidence codes: IBA biological aspect of ancestor; IEA electronic annotation

Enables the transfer of L-asparagine from one side of a membrane to the other. L-asparagine is the L-enantiomer of alpha-aminosuccinamic acid.

Genes annotated directly (4):
- SLC38A3 (solute carrier family 38 member 3): enables, IBA
- SLC38A5 (solute carrier family 38 member 5): enables, IEA
- SLC38A7 (solute carrier family 38 member 7): enables, IBA
- SLC38A9 (solute carrier family 38 member 9): enables, IEA

Identifier: GO:0015182
Parent terms: is a neutral L-amino acid transmembrane transporter activity; is a L-amino acid transmembrane transporter activity
Child terms with annotated genes: L-asparagine:sodium symporter activity (1)
